Organism: Caenorhabditis elegans
Source: WormBase development annotations

Genes expressed at this stage (3):
- mir-228 (ncRNA): WBPaper00045768
- set-18 (Histone-lysine N-methyltransferase set-18): WBPaper00053790
- Y56A3A.16 (Rubicon Homology domain-containing protein): WBPaper00059161

Life stage: 3-days post-L4 adult hermaphrodite Ce
At 20 Centigrade: 72-96 hours after L4-adult molt. 6-7 days after first cleavage.
Identifier: WBls:0000066
Parent terms: is a occurrent; is a C. elegans life stage occurring during adulthood; part of adult hermaphrodite Ce
